hsa-miR-506
Homo sapiens, Harmonizome dataset TargetScan Predicted Conserved microRNA Targets

microRNA 506. microRNAs (miRNAs) are short (20-24 nt) non-coding RNAs that are involved in post-transcriptional regulation of gene expression in multicellular organisms by affecting both the stability and translation of mRNAs. miRNAs are transcribed by RNA polymerase II as part of capped and polyadenylated primary transcripts (pri-miRNAs) that can be either protein-coding or non-coding. The primary transcript is cleaved by the Drosha ribonuclease III enzyme to produce an approximately 70-nt stem-loop precursor miRNA (pre-miRNA), which is further cleaved by the cytoplasmic Dicer ribonuclease to generate the mature miRNA and antisense miRNA star (miRNA*) products. The mature miRNA is incorporated into a RNA-induced silencing complex (RISC), which recognizes target mRNAs through imperfect base pairing with the miRNA and most commonly results in translational inhibition or destabilization of the target mRNA. The RefSeq represents the predicted microRNA stem-loop. [provided by RefSeq, Sep 2009] (NCBI Entrez Gene Database, 574511)

Link: http://www.targetscan.org/cgi-bin/targetscan/vert_70/targetscan.cgi?mirg=hsa-miR-506
Set type: microRNA
Association: target gene-microRNA associations predicted using conserved miRNA seed sequences
Measurement: association by computational motif search

Genes (1632):
MAGT1, RSRC2, CHP1, RAB27A, GRIA4, CHSY1, AMOTL1, ETNPPL, PTTG1IP, PDCD6, KANK1, PTPN9, MED12L, KCNK10, PAPSS2, TMEM87B, SLC10A7, PARP16, PCDH8, ATF7, DNAJC1, FAM177A1, CD164, ENPP4, TBX22,
TMEM41A, ATF7IP, TOR1AIP2, RAB34, MDC1, BLOC1S6, USP14, RELA, EEA1, STT3A, TARBP1, SLITRK6, XYLT1, PLEKHH1, PGM2, LCOR, RHOG, BMP6, HIPK3, TRIM45, NAA15, ASPA, SLC16A1, FRMD8, THAP2,
SLC16A13, HEATR1, ABCC4, RYR3, FOXQ1, COL4A1, ANXA11, RAD17, MYH9, MTR, ZCCHC24, ATP7A, ALG2, SLC25A30, RFFL, RYK, GLRB, HRCT1, IL11, TMED1, GCOM1, PABPC4L, EFHC1, GRIA3, ITPRID2,
PPFIBP2, SORD, OGFOD3, CCDC89, NECAP2, DNASE2, GRIA2, DRAM1, LUC7L2, P4HA1, PARP8, SMARCAD1, RYR1, SIX4, PRKAG2, SERTAD4, CHODL, ZNF449, BMPR1B, ITGA7, STOM, SLC66A3, CRKL, LRRC1, TCTA,
RNF128, NFATC1, TMEM134, PLSCR3, PTBP2, FLOT2, MYO10, ASCC2, SEPSECS, VAMP3, LRRC57, GCDH, MOCS1, PPARA, TOR3A, GLI3, WIPF1, PGRMC2, METAP2, C3orf38, JADE1, SEPTIN10, PHACTR2, PTPN14, ZBTB7B,
LHX2, DMRT1, MSRA, SLC31A2, ZNF219, SERINC2, CERS2, CLIC6, KCNK2, GGPS1, RREB1, NEK9, LMF2, MAPK14, DDX6, PTBP1, MSRB1, EYA4, EYA2, RHOU, SNAI2, SSH1, RYR2, SLC15A4, WTAP,
MYH10, SFT2D3, MTM1, PAQR9, NID1, FXR1, ROCK1, HTATIP2, NSUN2, PITPNA, TYK2, SLITRK4, NEURL1B, ATL3, FSTL3, OSBPL10, OSBPL11, SPHK1, SESTD1, SLC44A5, EPS8, SPINDOC, PLXNB2, LRRC58, LCLAT1,
ECI2, HEBP2, HIVEP2, SCAMP2, SFT2D2, SRPK3, C1GALT1, SLC17A5, POC1B, MYLK2, ITGB1, ANTXR2, PLEKHF2, DMRTA1, RFX1, ARL10, CSPP1, RAD51, EVI5, IL6R, CPT1A, SBNO2, CDH9, RNF213, ARL5B,
TFEB, HIVEP1, PNPLA2, RBL1, PTPN12, SHANK2, AHRR, RBM24, WDR44, NUP210, RAB22A, MAT2A, PTPRZ1, B4GALT1, PRRX1, INPP5D, SPPL2A, ATP1A1, KLHL24, QKI, RAB10, SLC35G1, CPNE3, C4orf46, DIPK2A,
ANKRD27, PARP9, AKT1S1, SHC3, LIPE, GNAI1, BCL9L, PDE12, TLCD3A, NYNRIN, CYB5A, IQGAP1, NKAP, USP45, SLC7A14, SYNCRIP, CDCA7, KIAA1958, AHR, TMEM109, RASGEF1A, CTNS, ABHD5, CDH2, KIF26B,
SMOX, SLCO5A1, LRIG1, PPP1R3B, VPS35, TRMT10A, HIC1, PRPS1, RNF135, LEMD3, TMEM128, GNG10, DNAJC25-GNG10, GLIS2, ARPC1B, RNPEPL1, C2orf69, OVOL2, GTF2E1, CCND2, CADM1, USP2, TWSG1, SDF2L1, ZBED4,
SPTLC1, SVIL, NRG1, SUCO, SNF8, BCAT1, CDK13, PLP2, TUB, ZNF614, VAMP4, HECTD2, SLC30A7, TTL, DUSP15, SLC26A2, ZBTB11, VIM, ICE1, ORC2, HIVEP3, PALLD, MVB12A, ALDH9A1, GRID1,
APH1B, SOS2, SOS1, FXR2, ILDR2, INF2, ESYT2, OPRK1, DNAJB14, DACT1, MANBAL, PIK3C2A, PUS3, IRF2BPL, PTBP3, CTDSPL, GPD2, STK36, ARMC1, LAMC1, MYRF, SOX8, ZRANB2, PLCXD3, E2F5,
PI4K2B, GSTK1, ZMPSTE24, RTL8C, CNOT11, NACC1, TPD52L2, CHIC1, SH3GLB1, KIF3A, KPNA3, USP30, ANXA4, TRAF6, YME1L1, DENND6A, ZFP36L1, NR3C1, SGK1, ENY2, ICE2, FRMD4B, PRPF38B, CARNMT1, HS1BP3,
SLC9D1, USP1, FCHSD2, ANKLE2, PIP4K2C, NAP1L5, FZD4, CMPK1, SLC22A5, PGM1, CDCP1, ADAMTS14, PLXNA3, KLLN, TJP2, KAT7, LNX2, TOM1L1, DNMT3B, PTPRQ, PGF, SLC9A2, STK26, DDX3X, INSIG2,
INTS6L, PPP1R13L, SLC35F5, DLX5, PHF6, FBXO38, SVIP, ALDH1L2, GXYLT1, RHBDF1, GALNT12, AGBL4, PUS7, DCAF16, SGMS2, GDAP1L1, TET1, SUMF1, RAPH1, PRDM13, ELK3, TMEM26, SRSF6, NIPA1, RAB11FIP1,
PLCB1, TRIM39, PUS10, ADAM19, CASQ2, NAPEPLD, GDAP2, PARD3, TMEM267, SYPL1, SLITRK3, ALKAL2, SNX16, CTDSP1, XPO4, TP53INP1, GPT2, ACTR8, PKN2, SLCO4C1, SLC30A2, SPOPL, SERP1, SERTAD2, FPGS,
RB1CC1, MYH11, SHC4, MGAT4A, GGA2, SLITRK2, TLE5, FMR1, CALCOCO1, ZNF275, SLC29A1, ENDOD1, CGN, DHRS1, MAP3K1, SSH2, YJU2B, RETREG1, TSHZ1, PCGF2, RPS6KA4, WASF2, LMO4, NEMP1, INO80C,
HIF1AN, PDE4B, BTBD7, ITGA3, FAM76B, FSD1L, AMMECR1, CLDND1, ADNP2, JAKMIP3, FNDC10, RFX4, IMPACT, FLOT1, ANKRD44, MKX, OSBP, ENAH, SLC33A1, VAT1, GSN, MTMR10, SRGAP1, GATA6, CAPN6,
SLC25A39, FLRT3, CHST14, ARHGEF37, FCHO2, PRKD1, YEATS2, GNA14, CELSR1, EIF3B, PRDX6, RASSF5, NUDCD2, SH3RF1, CD151, EDEM1, ASF1A, ZBTB6, VPS4B, PTPRJ, CALCB, SCN7A, TOM1, SAMD12, FAM133B,
IQGAP2, VCAN, IFT56, G3BP1, PLOD3, CEP43, TSEN54, BRWD1, HDAC4, PPP1R3D, KCTD7, CTDSP2, NR4A3, ADCYAP1, ABCA1, CLEC14A, KIF2A, PCDH1, ZNF189, SNTB2, EML6, NRAS, MECP2, TAOK1, AR,
BARX2, CREBRF, RAB29, ACADVL, GNG2, ROR2, MCF2, LRRFIP2, PODN, SMCO4, EMC8, NUDT18, MYORG, SPECC1L, CC2D1B, PIM3, SLC7A1, PLEKHF1, RNF125, THOP1, ITSN2, RAP1GAP2, IPO8, CCDC86, NR4A1,
STEAP2, RPS6KA1, HADHA, NIBAN2, RRAGD, UBXN1, SLC9A9, ITPR3, SLC35A4, THBS2, SHROOM4, CNEP1R1, TFAP4, PGPEP1, PTDSS1, RUFY1, GPAM, NAP1L1, NAP1L3, USO1, FSTL5, CASC3, EIF2S1, GMNC, VAMP7,
PDZD2, ELMO2, NECTIN2, SEMA6D, JAG1, FAM171A1, ARFIP1, CCND3, TMEM50B, VCF1, KPNA1, ARFGEF3, KIF26A, COL12A1, TCF3, EPHB4, ITPRIPL2, MYO1E, STK4, TMEM63C, NME4, THAP3, JAG2, CNTN1, RTL8A,
DENND2B, NEGR1, GCH1, ZKSCAN3, LCP1, ITPKB, RNF141, FAM199X, EPHX4, DSG2, PEX19, PCYOX1, N4BP1, SEPTIN9, FNBP1, SHC1, SH3PXD2A, ATAD2B, GAREM1, PPM1F, TMEM260, ZNF608, PAPOLG, BCL6, NRP1,
CNKSR3, ACAA2, SLITRK5, RANBP10, UPF3B, RDH10, SDAD1, BCL7A, KCNJ6, SPATA13, SLC35F3, CALU, SNTA1, ATP6V0A2, DGAT2, NUMA1, SLC22A3, MID1IP1, ZSCAN20, TSC22D4, MACF1, PML, AP1M2, WDR81, CRTC3,
GSS, CPEB1, TDG, LIMCH1, WDR48, DAPK1, DMD, ARID5B, ZNF503, BID, STYX, CEP85L, SH3KBP1, IFFO2, SLC31A1, MYADM, GOLM2, CEBPA, RELCH, SNX18, GMFB, RWDD4, ERN1, TXNDC9, LRFN1,
TLE4, GRB2, ARHGAP19, ITPRIP, FAM133A, ARAF, EDRF1, CHIC2, NLGN4X, DLX3, PPIF, EPHA3, KIF16B, HBP1, UHRF1, MAPK10, UBE4A, ANXA7, SGMS1, CAND2, UBE2B, OSBPL8, RRAS, CAPNS1, FGD5,
GAS1, ZNF687, CNTN3, DDX3Y, MDK, CAPN1, NLGN4Y, DCTN4, EGR1, NDFIP1, SLIT1, MYRIP, ST8SIA2, TRIB3, CHD1, TTC3, WWC3, ARHGAP39, PIK3CA, CBLN4, PHKA1, RPH3AL, SPRY3, PIM1, ADCY9,
DLX2, GRIN3A, ATAD1, JAKMIP1, VPS37C, EYA1, MYO9A, RBM33, PCDH9, SHPK, MEF2A, OSBPL3, MITF, CADPS, CPNE5, TMEM117, MCUR1, OTUD1, FKBP15, EFCAB14, PABIR2, MOB1B, KIAA2013, MORC4, MYLIP,
KCTD8, NRG2, NXN, SGCZ, POFUT3, MAP2K4, NXT2, CNN3, VEZF1, HS2ST1, PCSK6, NRP2, CREB3L2, DCAF5, SCD, ZNF706, FNIP2, REEP1, ARK2C, ELF3, AKAP6, FAM234A, POGLUT1, SLC12A2, LIF,
FAM76A, SMARCC1, NCOA4, MAPK4, ULK2, FBXO30, GALNT13, MYNN, GALNT9, FAM81A, STK38, GNAL, ATMIN, ELK4, GFPT2, SNAP29, HEXIM1, SGPP1, ARHGEF1, NR3C2, FOSL2, FAR1, RRBP1, STARD7, FBXO27,
SLC1A4, RALGAPB, RAPGEF1, TAMALIN, FAM117A, CACUL1, SP3, EMC10, SPOCK3, LYRM2, TXLNA, GPATCH8, OAF, VAT1L, SLC18A2, SFRP5, PNN, MECOM, EYA3, SLC39A9, ERMP1, CHRD, CUL5, NHLRC3, WIPF2,
MINAR1, THSD7B, CRAMP1, EPHA2, SNCAIP, EPB41L4B, CAV1, PTPN1, MTX3, PNKD, AKAP19, OLFM3, SAP30L, SEMA6A, DEPTOR, BCKDHA, PHF19, CDC42EP3, CLMN, RGS9, SPTY2D1, ZDHHC20, UBE2G1, AMMECR1L, HSF5,
SLC7A8, PDE5A, INPP5B, ANXA5, C9orf72, SLC30A4, MARCHF8, LMAN2L, HMGXB4, LIX1, SH2B3, DUSP3, BCL11A, TMEM168, PAM, ZNF2, ZKSCAN8, DCAKD, AXIN1, TLN1, SP7, SFXN1, MAPRE1, KDELR2, TRPS1,
DMXL1, HADH, MED26, KCNQ5, TMOD1, RALBP1, MPC1, ELAPOR2, HOXA5, MDGA2, EGR2, RBCK1, KLF4, PSMD5, DLG5, AQP1, TDRP, RAVER2, DLL4, KLHL28, PRTG, NOL4, MLXIP, EFNA5, SLC6A2,
ATP6V0E1, MLLT3, GAPVD1, DHCR24, FURIN, UBN1, AGPS, SREK1, SCUBE3, ZNF148, SYNPO, MAP3K13, SCML4, TFCP2L1, RNF114, KCNJ2, OSBPL7, AIF1L, FBRSL1, SNIP1, SASH1, SEPTIN11, RBMS1, SUCLG2, DENND1B,
PDXDC1, QDPR, MBOAT2, HEPACAM, UBE2O, TACC1, ATPAF1, MARCHF7, GLCE, CCDC88A, FMNL2, CPPED1, RALGPS2, DAP, FARP1, SLC12A9, TRIP10, USP48, SPRY2, SEC63, USP38, RCOR1, RAB11A, ELOVL5, CHST1,
FAM219B, TYSND1, CPD, TMEM150A, QSER1, ETF1, GIT2, TSHZ2, ZFP36L2, SEC13, PLEC, SERTAD3, CDK4, KCNQ3, NFIB, ZCCHC10, TRAPPC10, NPAT, RPIA, IGDCC4, GYS1, RASSF3, SUSD6, ELOC, ADI1,
CLDN11, RCAN1, USP6, SEC61A2, KATNBL1, SNX30, TBC1D13, QSOX1, ACAN, PGM2L1, SP1, DAAM2, SH2D5, SPOCK2, NKRF, CRAT, RBMS3, SYT14, F11R, RLIM, NRCAM, LRRC7, MPZL1, AK2, NFAT5,
SPTLC2, PPP6R2, ELL2, MARVELD1, LIMD2, CEP68, ARHGEF40, E2F6, ACSL1, GAS2L1, PDXK, CBX2, BRWD3, RARG, ZNF3, ZNHIT6, UNC119B, RAVER1, GID8, LMO3, IPCEF1, ZDHHC2, GZF1, SLF2, SART3,
KIF13B, BTG2, OSBP2, GLTP, PALM, TFRC, B3GLCT, RALGDS, ZNF25, WIPF3, RAB3D, CAPN2, MACROD2, FKBP1B, BCL2L11, RBM20, RHBDL3, FZD8, GPR153, DENND4C, TMEM143, ARRDC1, STAC, CNOT2, RNF144A,
TRABD, EFNB1, TSPAN15, TPCN1, FAM219A, KIF1B, DZIP1, MCU, TACC2, SLC2A13, WNK1, ISG20L2, BICD2, NHLRC2, YIPF6, ACTN4, LRP6, CEBPG, EXTL2, PIK3IP1, SMAD5, TMCC3, KANK4, JPH1, LPP,
SLC27A1, BMP3, SLC35B2, NUDT4, CD276, PPP2R5E, TBC1D1, RASD2, SPRY1, TIA1, GK5, DDA1, TSKU, KCNA6, APBA3, ANKRD13C, DYRK2, COTL1, LEMD2, NR2C2, SNX6, PID1, G3BP2, RNF216, HRH1,
TOX, MMD2, TMEM263, ZNF213, RAPGEF2, RILPL1, CTXN1, SPRED1, HOOK3, AP3M1, CDR2L, ATXN1L, TMEM184B, TMED10, KDM5A, SMCR8, SH3BP5L, TRIM14, RCBTB2, ARHGEF4, E2F3, SUB1, TMEM170B, PEA15, DIP2B,
LPCAT3, ZDHHC3, BPNT2, CAMTA2, TBC1D20, EN2, EZH2, PCDH7, PTPRD, ROCK2, ZSCAN18, TMEM259, SAR1B, AGPAT5, EIF4EBP2, SDK1, LRCH4, TSPOAP1, WIPI2, THUMPD1, VSIG10, TEX261, NHLH1, ATCAY, LPIN1,
OTUD3, UBN2, PHIP, ANAPC7, VSNL1, ERF, AFF4, CXADR, MATN2, FAM53B, STAG2, TXNDC5, AAK1, CSDE1, RAB11FIP5, DTX4, XKR6, ASB1, MTPN, CAMTA1, POLR3G, ITM2C, HDAC5, FBXO31, EPN2,
SH3RF3, ZSCAN22, SNX4, PTER, RALGPS1, FAM78A, TOMM34, ST3GAL1, USP47, SCN4B, OTUD4, IST1, ABCD1, THEM6, UBTD2, CBL, PRPF40A, BACH2, OSBPL6, AKT2, BACE1, NCKIPSD, ZFYVE21, MAML1, DIAPH1,
MAP3K2, TMEM245, KIAA1671, GNL1, PEMT, DNM2, RERE, JAZF1, PDE7A, APBB2, TBC1D9B, SIGMAR1, RAB3IL1, REEP2, CCNY, CASK, TUBG1, PRKAA2, ZSCAN25, LITAF, VDR, RIMBP2, THUMPD3, SORL1, FRMD4A,
CLOCK, ANO5, ZNRF3, MXD1, VPS37B, CASKIN1, TTC7A, SAMD4A, DHDDS, KCNK3, NUFIP2, GALNT10, AMPD3, SP2, CACNB2, APLN, TENT5C, SGSM2, DPY19L4, EFNB3, MARK1, EMD, EFHD2, FAM222B, ADGRA2,
CHMP2B, EDNRB, ZHX3, LYSMD3, TSN, SLC71A2, ZNF292, ST8SIA4, TP53INP2, SLC44A2, HIPK1, STX2, PER3, KATNIP, ZNF710, DICER1, BMF, MYCBP, INO80D, ASPNAT, PANK1, HIP1, TMEM181, SPAG9, DPYSL5,
BAZ2B, EPHA10, TADA2B, ZSCAN2, PALM2AKAP2, SPTBN1, DCAF12L1, RAB2A, ZDHHC8, EHD3, RHOQ, STRN3, KLHL17, PABIR1, PDE2A, VANGL1, ICMT, RNF19A, CACFD1, FSTL1, STEAP3, INTS6, CREB1, TMEM129, PCGF5,
TJP1, RAP2A, PLAGL2, TANC2, RAB11FIP4, GGA1, GNS, UBE2G2, BRD4, FAM174B, MAP3K3, ST8SIA1, SURF4, CLCN6, ETNK2, TRAM2, LDLRAP1, ADIPOR2, DPH3, LRRC3, CCDC6, SEMA5A, RYBP, STK39, ADGRL1,
GPC1, GAMT, ECE1, NAV3, FGF14, TCF4, PLEKHM1, PLEKHM3, ARHGEF17, TAL1, SELENOI, NUDT3, ADAMTS9, GNAI2, NUP58, PHLDB1, RPS10-NUDT3, SYNC, LIMS1, CELSR3, ABCA2, IKZF2, SEMA6C, ZMAT3, IRF1,
CLIP3, FHIP1A, GPR85, ANKS1B, PCDH19, MAPK1, SLC34A2, GRSF1, FNBP1L, RAP2B, SCN2B, ARHGEF7, ARHGDIA, GNAI3, AMOT, NEBL, PRRC1, KCNA1, IPMK, CARHSP1, CUX1, FZD5, WDFY1, PAQR8, DGKE,
LARP1, SHISA7, EEF2K, C2orf68, SOCS5, SRGAP3, POU2F1, HS6ST3, SLC4A8, EBF3, ABHD4, PAPPA, SLC5A3, TFDP2, GUCD1, ANGEL1, NEUROD1, PLAG1, MTDH, LMAN1, RBM12, RAB43, GNPDA2, IDE, RBMS2,
ANKRD13A, MYO5B, PDE4A, SAMD4B, WNK3, CCDC50, ACVR2B, PURA, XPO5, STK35, PIKFYVE, TPCN2, TMEM198, ACHE, SLC25A1, ANKFY1, KCNN3, HIPK2, UBR7, STRN, ZFAND3, CDK18, CACNA1E, SNX9, KLF16,
LPCAT2, FBXO10, SLAIN2, KLF6, KCNJ12, SSPN, SDC4, RXRA, KCNE5, TGFBR1, CACNB4, TNKS, UHMK1, TNRC6B, SLC22A15, DESI2, XRN1, MTMR12, SMYD5, WDFY3, LDLRAD4, CTNND1, MTMR6, L2HGDH, STIMATE,
PAN3, PTPN11, MAP1B, ZNF652, ABL2, DCAF7, JMJD6, PDE10A, KCTD5, KLF15, TENT4B, ADCY1, EMB, MAP7, TEAD1, DNAJB12, ALG9, CDC14B, METTL16, GPR26, ZBTB41, ZDHHC7, MIB1, SLC9A6, OVOL1,
DPY19L3, NFIX, EPG5, EBF1, PEAK1, PDE4D, GJC1, SLC38A12, AGO1, AK3, MXD4, SREK1IP1, UBR2, ZBTB39, C1orf21, TATDN2, BCL11B, MGA, PTAR1, CMTM4, NWD2, SMAD4, RASSF8, BAHD1, HLF,
CBLL1, TMEM178B, ZYG11B, PSKH1, ARFGEF2, PPP6R1, CCDC71L, ISY1-RAB43, C11orf87, SIK1, FRAS1, STAT3, PCDH17, SORCS1, SKI, TLL1, PXMP4, LARP4B, CDC73, RAB14, TMEM248, DYRK1A, RAB9B, ANKIB1, SLC48A1,
NFIA, SETBP1, SLC4A7, FAM135B, GRIN1, CORO2A, DCUN1D5, IL17RD, ESS2, AKAP13, ZNF507, CERT1, GATAD2A, ETS1, ETV1, UBE2W, SLC16A14, ATP2B4, AP1G1, NR5A2, SGPL1, GNA13, TOB2, PMEPA1, FSTL4,
TENM1, TTC9, SOX12, STX17, TMOD2, NR1D2, CTC1, SHISA9, RPS6KB1, CEP350, AK4, GSK3B, CACNA2D2, MLEC, PRICKLE2, USP24, PLEKHA6, FBXO28, PRR14L, NPLOC4, REEP3, FAF2, TRAF3, RRM2B, UCK2,
THRB, USF3, PEG3, KIAA0408, MID1, DCUN1D2, NACC2, ZBTB7C, ZCCHC14, KLHL42, DNAAF9, ZBTB34, YOD1, VANGL2, CCNT2, MYLK4, RUBCN, PAFAH1B1, SIK2, KLF13, ABR, NMT1, SBK1, PPARGC1B, FGD6,
ZDHHC17, LZTS1, DENND11, SMPD3, MIDEAS, EXTL3, DCP1A, ETNK1, NAV1, LIN28B, C21orf91, NFASC, SSR1, MAU2, NAV2, RCC2, MYO5A, KCTD12, HELZ, ONECUT2, KPNA4, ARRB1, SGCD, MTF1, FRS2,
GATAD2B, TET3, PLXNA2, RNF41, TECPR2, NDST1, BEND3
